Organism: Homo sapiens
Source: Harmonizome dataset TISSUES Text-mining Tissue Protein Expression Evidence Scores
Set type: tissue
Association: protein-tissue associations from automated text-mining of biomedical literature
Measurement: association by text-mining

Genes (46):
- PDILT (protein disulfide isomerase like, testis expressed)
- CALR3 (calreticulin 3)
- DPY30 (dpy-30 histone methyltransferase complex regulatory subunit)
- SLC25A31 (solute carrier family 25 member 31)
- BDH2 (3-hydroxybutyrate dehydrogenase 2)
- CLGN (calmegin)
- BASP1 (brain abundant membrane attached signal protein 1)
- NANOS3 (nanos C2HC-type zinc finger 3)
- DPP9 (dipeptidyl peptidase 9)
- NDUFAB1 (NADH:ubiquinone oxidoreductase subunit AB1)
- DPP8 (dipeptidyl peptidase 8)
- HVCN1 (hydrogen voltage gated channel 1)
- FXYD5 (FXYD domain containing ion transport regulator 5)
- SPAM1 (sperm adhesion molecule 1)
- MTBP (MDM2 binding protein)
- CLEC2A (C-type lectin domain family 2 member A)
- BBOX1 (gamma-butyrobetaine hydroxylase 1)
- TCN2 (transcobalamin 2)
- ASGR2 (asialoglycoprotein receptor 2)
- ASGR1 (asialoglycoprotein receptor 1)
- BCHE (butyrylcholinesterase)
- AXIN2 (axin 2)
- SOCS2 (suppressor of cytokine signaling 2)
- ZP3 (zona pellucida glycoprotein 3)
- PHB2 (prohibitin 2)
- FOXL2 (forkhead box L2)
- MARCKS (myristoylated alanine rich protein kinase C substrate)
- PNLIP (pancreatic lipase)
- SLC6A7 (solute carrier family 6 member 7)
- MTR (5-methyltetrahydrofolate-homocysteine methyltransferase)
- ACP3 (acid phosphatase 3)
- HMGA2 (high mobility group AT-hook 2)
- CD63 (CD63 molecule)
- MSH6 (mutS homolog 6)
- CASR (calcium sensing receptor)
- CENPB (centromere protein B)
- GSTA3 (glutathione S-transferase alpha 3)
- GSTA4 (glutathione S-transferase alpha 4)
- GSTA2 (glutathione S-transferase alpha 2)
- CBS (cystathionine beta-synthase)
- GSTA1 (glutathione S-transferase alpha 1)
- H2AX (H2A.X variant histone)
- CA2 (carbonic anhydrase 2)
- MGAM (maltase-glucoamylase)
- GPX5 (glutathione peroxidase 5)
- GPX4 (glutathione peroxidase 4)

Gene list: spermatozoid
A male reproductive cell produced in an antheridium, as in algae, fungi, and nonflowering plants. Each spermatozoid has cilia that propel it toward the archegonium. (BRENDA Tissue and Enzyme Source Ontology, BTO_0002046)
